Organism: Caenorhabditis elegans
Source: WormEnrichr library Coexpression Predicted GO Cellular Component 2018
Set type: genes predicted for the term from their co-expression with genes already linked to it

Genes (48):
- cir-1 (CBF1-interacting co-repressor CIR N-terminal domain-containing protein)
- mcm-4 (DNA replication licensing factor mcm-4)
- pola-1 (DNA polymerase)
- sut-6 (FHA domain-containing protein)
- dnj-23 (J domain-containing protein)
- lin-53 (putative histone-binding protein lin-53)
- T19H12.2 (Acidic leucine-rich nuclear phosphoprotein 32-related protein 2)
- eme-1 (Crossover junction endonuclease MUS81;ERCC4 domain-containing protein)
- zen-4 (Kinesin-like protein)
- top-1 (DNA topoisomerase 1)
- tipn-1 (Protein TIPIN homolog)
- pig-1 (Maternal embryonic leucine zipper kinase)
- ani-1 (Anillin-like protein 1)
- crn-1 (Flap endonuclease 1)
- swsn-2.2 (SWI/SNF chromatin-remodeling accessory subunit 2)
- lin-54 (CRC domain-containing protein;Protein lin-54)
- eelo-1 (Early ELOngation arrest)
- sas-6 (Spindle assembly abnormal protein 6)
- cdl-1 (Histone RNA hairpin-binding protein)
- hel-1 (Spliceosome RNA helicase DDX39B homolog)
- isw-1 (Chromatin-remodeling complex ATPase chain isw-1)
- htz-1 (Histone H2A.V)
- lin-65 (ML domain-containing protein;RING-type domain-containing protein;uncharacterized protein)
- ced-9 (Apoptosis regulator ced-9)
- top-2 (DNA topoisomerase 2 top-2)
- ctr-9 (RNA polymerase-associated protein CTR9)
- snr-2 (putative small nuclear ribonucleoprotein-associated protein B)
- kbp-2 (Mediator of RNA polymerase II transcription subunit 21)
- hpl-2 (Chromobox protein homolog hpl-2)
- apc-11 (Anaphase-promoting complex subunit 11)
- pmlr-1 (FHA domain-containing protein)
- bub-3 (Mitotic checkpoint protein bub-3)
- sftb-2 (PSP proline-rich domain-containing protein)
- cyk-4 (Rac GTPase-activating protein 1)
- hcp-6 (Condensin-2 complex subunit hcp-6)
- ndc-80 (Kinetochore protein ndc-80)
- bud-31 (Protein BUD31 homolog)
- icp-1 (Inner centromere protein ARK-binding domain-containing protein)
- rsp-6 (putative splicing factor, arginine/serine-rich 6)
- cyb-1 (G2/mitotic-specific cyclin-B1)
- srrt-1 (Serrate RNA effector molecule homolog)
- mis-12 (uncharacterized protein)
- rtfo-1 (RNA polymerase-associated protein RTF1 homolog)
- mrg-1 (Mortality factor related protein 1)
- ung-1 (Uracil-DNA glycosylase)
- tba-1 (Tubulin alpha chain)
- efl-1 (E2F/DP family winged-helix DNA-binding domain-containing protein)
- pcn-1 (Proliferating cell nuclear antigen)

Gene list: spliceosomal complex (GO:0005681)
